# GOMF_5_N_7_METHYLGUANOSINE_5_TRIPHOSPHO_MRNA_HYDROLASE_ACTIVITY

Organism: Mus musculus
Source: MSigDB 2026.2.Mm, GO molecular function

5'-(N(7)-methylguanosine 5'-triphospho)-[mRNA] hydrolase activity

Members (7):
Dcp1a, Dcp1b, Dcp2, Nudt16, Nudt16l2, Nudt17, Nudt3

Exact source: GO:0140933
